# protein targeting to vacuole (GO:0006623)

Organism: Caenorhabditis elegans
Source: WormEnrichr library GO Biological Process AutoRIF Predicted zscore
Set type: genes predicted for the term from their co-expression with genes already linked to it

Genes (200):
acl-4, acl-8, acly-1, acly-2, aco-2, acs-13, acs-19, acs-4, acy-4, aex-1, akap-1, alh-8, asp-6, azin-1, B0403.3, B0546.3, bath-40, bpl-1, bris-1, btbd-10, C01F1.6, C15H9.4, C18B2.4, C32F10.8, C39D10.7,
car-1, cbd-1, cct-7, cdap-2, cdk-12, cept-2, cest-26, chc-1, chs-1, cht-3, clh-5, clp-4, clu-1, cnt-1, cpg-1, cpl-1, cyld-1, dab-1, dagl-2, daz-1, dgk-5, dhhc-8, dkf-2, dpf-5, dyn-1,
ears-1, eat-6, efr-3, egg-1, egg-2, egl-4, enol-1, F10G7.9, F22G12.4, F28C1.3, F40F8.5, F53C11.5, F54E12.2, farl-11, frm-10, gcy-28, gdh-1, gei-17, gem-1, gfat-1, gfat-2, gld-1, gldi-2, gpdh-3, gsy-1,
hipr-1, hpo-11, hpo-27, hsp-1, hsp-43, hsp-6, hsp-90, htrl-1, hum-1, hxk-2, ikke-1, ilcr-2, imph-1, inpp-5K, inx-8, ipgm-1, ipla-1, ipla-2, K09E9.1, kars-1, kcc-2, kdin-1, klf-1, klp-4, larp-1,
lfi-1, lin-41, lin-45, lip-1, lst-4, lst-6, M04F3.5, marc-6, mars-1, mca-3, mdh-1, micu-3, mma-1, mrp-7, mtm-10, ncr-1, nhl-2, nhr-27, nhx-4, npp-9, npr-28, nprt-1, nte-1, nxf-1, odr-8,
ogdh-1, pad-1, parp-1, pde-2, perm-2, pifk-1A, pipp-4P, pitr-1, plc-1, pld-1, pod-1, pod-2, ppk-3, ppm-1.A, pqn-92, psme-4, ptc-1, ptpn-22, puf-3, pygl-1, R10H10.7, rabx-5, rbc-2, ret-1, rme-1,
rme-2, rml-1, rop-1, rskn-1, scav-2, scrm-1, sec-16A.1, sel-5, skn-1, slfl-5, slmp-1, snx-3, spl-3, sqv-1, sqv-5, T04A8.7, T19B4.5, T19D12.6, T23B12.6, tag-77, tars-1, tat-1, tat-5, tbc-14, tbc-9,
tre-2, try-14, tsg-101, tsn-1, uba-1, ubxn-3, unc-11, unc-116, unc-16, vacl-14, vha-7, vit-5, vps-35, vps-54, Y32F6A.5, Y39A1A.22, Y50D7A.8, Y51F10.3, Y53F4B.18, Y55B1AR.2, Y59A8B.21, Y71G10AR.4, ZC266.1, ZK688.5, zyg-9
